decreased spore germination frequency during copper ion starvation
Schizosaccharomyces pombe, PomBase single-locus phenotype annotations

A cell population phenotype in which the frequency of occurrence of spore germination is decreased when germination takes place under conditions of copper ion starvation.

Identifier: FYPO:0006214
Synonyms: decreased spore germination during copper ion starvation; decreased spore germination frequency during cellular response to copper ion starvation; decreased spore germination frequency during copper starvation; reduced spore germination frequency during copper ion starvation
Parent terms: is a decreased spore germination frequency

Genes whose perturbation gives this phenotype (1):
- ctr6 (Cu transporter Ctr6): ctr6delta (deletion, cell growth assay) PMID:28572514
